Gene set: MP:0002871 albuminuria
Species: Mus musculus
Database: Enrichr library MGI Mammalian Phenotype 2017
Set type: genes associated with a phenotype

Genes (40):
Ace, Actn4, Adipoq, Alms1, Asb4, C1galt1, Cd55, Cfh, Col4a3, Col4a4, Comt, Crim1, Cxcr3, Esr1, Fas, Gas6, Glis2, Gne, Grm1, Hprt1, Hpse2, Ifng, INS, Lat, Lep,
Lepr, Lgmn, Lyn, Magi2, Mas1, Myh9, Nos3, Nphs1, Nphs2, Pdgfb, Scarb2, Smarcal1, Stk39, THUMPD3-AS1, Tns2
